# MEF2A (myocyte enhancer factor 2A)

Organism: Homo sapiens
Source: ChEA3 tissue library, circulatory
Content: genes co-expressed with the factor in samples of this tissue

Co-expressed genes (300):
DPY19L2, KLHL24, TNNI3K, ADCY5, DMD, C10orf71, SORBS2, PIP5K1B, CACNB2, AKAP19, CCDC141, SLC8A1, SORBS1, SPHKAP, TNNT2, WNK2, SLC27A6, ITGA9, FBXO40, ADPRHL1, DPY19L2P1, OBSCN, LDB3, CH17-472G23.4, FABP3,
PDZD2, CYP2J2, ZC3H6, PRKAA2, CTNNA3, HRC, TCAP, RP11-415I12.2, PGAM2, HSPB3, TBX20, TRDN, RP11-56H7.2, MYBPC3, GPR17, CKMT2, CORIN, RP11-812D23.1, NDRG2, MTUS2, MYOM1, RP11-203L2.3, MYOZ2, CASQ2, TXLNB,
ZNF91, LRRC39, RBFOX1, MYOM2, TACC2, MYH7, C14orf180, KCNH2, SLC5A1, MYL3, SPTB, RYR2, SRL, MB, PAIP2B, PLCXD3, SMPX, LRRC77P, ADHFE1, KLHL31, MAOB, RBM24, PPP1R9A, PARM1, PPM1L,
NMRK2, RETREG1, RBM20, ERBB4, RP11-1081M5.3, PKP2, LRRC53, PRSS42P, ACOT11, PPARGC1B, ACE2, MLIP, BCO2, GAB1, RP11-96A1.4, PIK3R1, RABGAP1L, CKM, DSCAML1, PPP1R12B, PTP4A3, QKI, ATP1A2, RPL3L, TMOD1,
COX6A2, NEBL, SLC25A4, NHLRC2, PPP1R3A, KIF1A, MPPED2, MYZAP, USP2, MTND1P21, SOS1, F8, PLCB4, CDK18, HFM1, PDE3A, RP11-30P21.2, TSPOAP1, B4GALNT3, TNNC1, PDE4DIP, PLN, ART3, RP11-588F10.1, SLC2A3P2,
RORC, LMOD2, LRRC2, DHRS7C, ANO5, TNNI3, DES, GPR52, PDE7A, TRPM7, RP11-693N9.1, PRSS44P, ARHGAP10, UBR3, RP4-597J3.1, KCNQ1, ASPG, RNPC3, HIPK3, TTN, RP11-65E10.1, SLC25A27, STOX2, SLC4A3, CERS6,
MYH14, MICAL3, FPGT-TNNI3K, LRRTM3, SLC2A4, ESRRG, GALNT17, ACTN2, RNF103, MYL2, L3MBTL4, PGM5, HEYL, RPL7P3, ZNF106, PRDM16, TLCD4, CBX7, GFRA1, EPHX2, CBLB, CPT1B, LARGE1, FITM2, IGSF9B,
CCSER2, PROX1, CTD-2183H9.7, DLG2, AKAP13, MITF, UNC45B, ST8SIA5, PNPLA7, EPM2AIP1, USP13, CASZ1, INPP4B, PLIN5, MYH7B, LARP7P4, MYOM3, CPEB4, ASB11, QRFPR, TRIM54, HIF3A, TDRD3, LRRN1, KRT8P24,
RBPMS2, PER3, RD3L, HAND1, ADCY1, PRSS45P, DUSP26, AC024560.3, KANSL1L, ATP8A2P2, SOX6, MCF2L, LRRC10, MLLT10, CTNND2, PRELP, RP11-648L3.1, ASB10, CRYM, TCEA3, GPD1L, PRSS50, SOX5, ARHGAP26, CACNA1C,
GNG7, HHATL, RGS6, KAT6B, RCOR3, POPDC2, BEST3, GABRA4, JMY, APOBEC2, MSI2, TMEM65, UBN2, WI2-1896O14.1, PIAS1, TATDN2P3, BMP7, RP11-597M17.2, DIPK1C, SGCD, ZNF280D, RPL5P14, ZNF471, GKAP1, ABCC9,
TRIM63, HEATR4, C8orf34, RRAGD, RP11-701H24.9, CAV3, PPIP5K2, TTBK2, REEP1, PACRG, CPEB3, AF121897.4, RCAN2, ZSCAN30, PLEKHA5, ZNF750, GULOP, TPO, RP4-809F4.1, MARK3, UBE2V1P7, ATP1A3, TESC, CDIN1, ZNF529,
ACTC1, MLYCD, DBT, SYNPO2L, DPY19L2P2, RP11-174O3.3, GATAD1, MYO15B, PER1, FOXN3, LRIG2, STK33, WNK1, BPTF, MYOT, NFX1, MUC20, RP1-206D15.5, TNNI1, PPM1A, SLC26A9, ZNF44, NT5C1A, COBL, NPY6RP
